Disease: orofacial cleft 11
Species: Drosophila melanogaster
Database: Alliance of Genome Resources disease annotations
Description: An orofacial cleft that has material basis in heterozygous mutation in the BMP4 gene on chromosome 14q22.
Identifier: DOID:0080404
Synonyms: nonsyndromic cleft lip with or without cleft palate 11; OFC11
Parent terms: is a orofacial cleft; is a cleft lip
Evidence codes: IEA electronic annotation

Associated genes (1):
- dpp (decapentaplegic): implicated via orthology, IEA based on BMP4 (Hsa)
